IL5RA (Homo sapiens): relations recorded in curated interaction databases

IL5RA interacts with ADAM10 (BioGRID) [PMID 33961781]; ADAMTS7 (BioGRID) [PMID 33961781]; ADGRG1 (BioGRID) [PMID 33961781]; ANKRD46 (BioGRID) [PMID 33961781]; ARSG (BioGRID) [PMID 33961781]; ARSK (BioGRID) [PMID 33961781]; ART5 (BioGRID) [PMID 33961781]; B4GALNT1 (BioGRID) [PMID 33961781]; BMP1 (BioGRID) [PMID 33961781]; BMP4 (BioGRID) [PMID 33961781]; C4A (BioGRID) [PMID 33961781]; CELSR2 (BioGRID) [PMID 33961781]; CEMIP2 (BioGRID) [PMID 33961781]; CERCAM (BioGRID) [PMID 33961781]; CHPF2 (BioGRID) [PMID 33961781]; CHRD (BioGRID) [PMID 33961781]; CHRNA5 (BioGRID) [PMID 33961781]; CNTNAP3 (BioGRID) [PMID 33961781]; COL18A1 (BioGRID) [PMID 33961781]; COL6A2 (BioGRID) [PMID 33961781]; CSF2RB (IntAct/BioGRID/HPRD) [PMID 1495999, 1833065, 7935454, 9516124, 11101310, 12202242 and 1 more]; CSPG4 (BioGRID) [PMID 33961781]; DHFR (BioGRID) [PMID 33961781]; DSC2 (BioGRID) [PMID 33961781]; EDEM2 (BioGRID) [PMID 33961781].
IL5RA interacts with EDEM3 (BioGRID) [PMID 33961781]; EGFR (BioGRID) [PMID 10823900]; ERFE (BioGRID) [PMID 33961781]; FGFR3 (BioGRID) [PMID 33961781]; FGFR4 (BioGRID) [PMID 33961781]; FKBP10 (BioGRID) [PMID 33961781]; FKBP14 (BioGRID) [PMID 33961781]; FOXRED2 (BioGRID) [PMID 33961781]; FRAS1 (BioGRID) [PMID 33961781]; FUT11 (BioGRID) [PMID 33961781]; GALNS (BioGRID) [PMID 33961781]; GDF15 (BioGRID) [PMID 33961781]; GRB2 (IntAct) [PMID 17474147]; GUSB (BioGRID) [PMID 33961781]; HLA-C (BioGRID) [PMID 33961781]; HS3ST1 (BioGRID) [PMID 33961781]; HSD17B1 (BioGRID) [PMID 33961781]; HSPA13 (BioGRID) [PMID 33961781]; HSPA5 (BioGRID) [PMID 33961781]; HSPG2 (BioGRID) [PMID 33961781]; HYAL2 (BioGRID) [PMID 33961781]; ICAM5 (BioGRID) [PMID 33961781]; IDUA (BioGRID) [PMID 33961781]; IL17RA (BioGRID) [PMID 33961781]; IL5 (BIND/IntAct/DIP/BioGRID/HPRD) [PMID 1495999, 1732409, 7721873, 7957082, 8454628, 10823900 and 2 more].
IL5RA interacts with ITGA5 (BioGRID) [PMID 33961781]; ITGA7 (BioGRID) [PMID 33961781]; JAK1 (IntAct/BioGRID/HPRD) [PMID 9516124]; JAK2 (IntAct/BioGRID/HPRD) [PMID 9516124, 11823534]; KREMEN2 (BioGRID) [PMID 33961781]; LAMA5 (BioGRID) [PMID 33961781]; LAMB2 (BioGRID) [PMID 33961781]; LAMB3 (BioGRID) [PMID 33961781]; LAMC1 (BioGRID) [PMID 33961781]; LOXL2 (BioGRID) [PMID 33961781]; LRIG2 (BioGRID) [PMID 33961781]; LRP5 (BioGRID) [PMID 33961781]; LRP6 (BioGRID) [PMID 33961781]; MAN2A2 (BioGRID) [PMID 33961781]; MAN2B1 (BioGRID) [PMID 33961781]; MAN2B2 (BioGRID) [PMID 33961781]; MBTPS1 (BioGRID) [PMID 33961781]; MEGF8 (BioGRID) [PMID 33961781]; METRNL (BioGRID) [PMID 33961781]; MGAT5 (BioGRID) [PMID 33961781]; MMP15 (BioGRID) [PMID 33961781]; MSLN (BioGRID) [PMID 33961781]; NAAA (BioGRID) [PMID 33961781]; NAGA (BioGRID) [PMID 33961781]; NAGLU (BioGRID) [PMID 33961781].
IL5RA interacts with NOMO1 (BioGRID) [PMID 33961781]; NPTXR (BioGRID) [PMID 33961781]; OAF (BioGRID) [PMID 33961781]; OLFM2 (BioGRID) [PMID 33961781]; OLFML2A (BioGRID) [PMID 33961781]; OS9 (BioGRID) [PMID 33961781]; P3H3 (BioGRID) [PMID 33961781]; P3H4 (BioGRID) [PMID 33961781]; P4HTM (BioGRID) [PMID 33961781]; PAM (BioGRID) [PMID 33961781]; PBXIP1 (BioGRID) [PMID 33961781]; PCSK5 (BioGRID) [PMID 33961781]; PCSK6 (BioGRID) [PMID 33961781]; PCSK9 (BioGRID) [PMID 33961781]; PDIA4 (BioGRID) [PMID 33961781]; PLXNA1 (BioGRID) [PMID 33961781]; PLXNA3 (BioGRID) [PMID 33961781]; PLXNB2 (BioGRID) [PMID 33961781]; POGLUT1 (BioGRID) [PMID 33961781]; POGLUT2 (BioGRID) [PMID 33961781]; POTEF (BioGRID) [PMID 33961781]; PTPRU (BioGRID) [PMID 33961781]; PVR (BioGRID) [PMID 33961781]; PXDN (BioGRID) [PMID 33961781]; SCARA3 (BioGRID) [PMID 33961781].
IL5RA interacts with SDCBP (BIND/IntAct/BioGRID/HPRD) [PMID 11498591, 12842047]; SELENON (BioGRID) [PMID 33961781]; SEMA3B (BioGRID) [PMID 33961781]; SEMA4G (BioGRID) [PMID 33961781]; SEMA6B (BioGRID) [PMID 33961781]; SGCB (BioGRID) [PMID 33961781]; SGSH (BioGRID) [PMID 33961781]; SLCO1A2 (BioGRID) [PMID 33961781]; ST3GAL4 (BioGRID) [PMID 33961781]; STIM1 (BioGRID) [PMID 33961781]; SULF2 (BioGRID) [PMID 33961781]; SUMF1 (BioGRID) [PMID 33961781]; SUN2 (BioGRID) [PMID 33961781]; TAPBP (BioGRID) [PMID 33961781]; TENM3 (BioGRID) [PMID 33961781]; TGFB1 (BioGRID) [PMID 33961781]; TMEM131 (BioGRID) [PMID 33961781]; TMEM132A (BioGRID) [PMID 33961781]; TOR3A (BioGRID) [PMID 33961781]; TTC13 (BioGRID) [PMID 33961781]; TTC17 (BioGRID) [PMID 33961781]; UNC119 (BioGRID/HPRD) [PMID 12496276]; UXS1 (BioGRID) [PMID 33961781]; VWA1 (BioGRID) [PMID 33961781]; WDTC1 (BioGRID) [PMID 33961781].